chiasma assembly
Bos taurus, Gene Ontology annotations

The cell cycle process in which a connection between chromatids assembles, indicating where an exchange of homologous segments has taken place by the crossing-over of non-sister chromatids.

Identifier: GO:0051026
Parent terms: is a cellular component assembly; is a meiotic cell cycle process; part of homologous chromosome pairing at meiosis; part of reciprocal meiotic recombination
Aspect: biological process
Evidence codes: IBA biological aspect of ancestor

Genes annotated directly (1):
- MSH5 (mutS homolog 5): involved in, IBA
